MXI1 (MAX interactor 1, dimerization protein)
Homo sapiens, ChIP-Atlas target genes

Method: ChIP-seq peaks within 1 kb of the transcription start site, averaged over public experiments; at most 1,000 genes are listed

Genes ranked by mean peak score (1000):
CHMP7, ZNF653, UTP20, TTI1, RPRD1B, QTRT1, NUBP1, PATL1, SCFD2, CCDC86, RALGAPB, GPATCH4, GMEB2, TRUB2, COQ4, FDX2, PPIP5K2, GIN1, GRWD1, KIF20A, BRD8, YTHDF1, PRCP, DDIAS, AURKB,
EXOSC5, BCKDHA, METTL1, EEF1AKMT3, MAK16, RRP12, SF3A2, PLEKHJ1, ABCB10, WDR4, USP2, RRP15, CDC20, CRNKL1, CFAP61, PPAN-P2RY11, PPAN, AP3D1, RNF166, CTU2, CCNB1, SHC1, CKS1B, ATG2A, SRGAP2C,
RUMY2, TTC27, SLC25A26, RUMY3, AEN, WDR74, TRMT1, URB1, SRGAP2, RABL2B, RUMY1, NOP16, HIGD2A, KLHL18, KIF9, UTP25, RRP9, PARP3, MTFR2, BRCA1, NME1-NME2, NME1, IPO4, SRGAP2B, RUMY4,
KIF23, PFAS, TMEM186, PMM2, RRS1, CCT5, ATPSCKMT, EBNA1BP2, CFAP57, CFAP54, PSME3, DHX37, NAT10, HEATR1, KICS2, PWP1, PAK1IP1, C6orf52, SLC12A9, IARS1, PES1, SUPV3L1, NRAS, MZT1, BORA,
DHX33, UTP15, ANKRA2, SMYD5, BIRC5, PNO1, NPAS4, NOC4L, DDX51, PUM3, PBRM1, GNL3, G6PC3, LIG3, TWNK, MRPL43, NOL6, MDN1, NOL10, CKAP2L, POLR1F, VMP1, PTRH2, MRPL3, MYBBP1A,
HTR5A, MXD3, DZIP3, CIP2A, RBM19, CEP55, DDX42, CCDC47, TIAL1, AGFG2, SDCBP2, THADA, ANAPC10, ABCE1, URB2, TAF5L, YARS1, S100PBP, WDR46, PFDN6, PIN1, MAP4K1, EIF3K, POLR1B, TRMT61A,
MPDU1, LOC100996842, DPH1, QTRT2, CCDC191, MTHFD1L, DPH2, TFB2M, CNST, TRMT6, MCM8, NLE1, PHB2, UBA52, ALG8, POLR3D, C1orf159, SLX1B, SLX1A, BOLA2B, BOLA2, NOB1, EEF1AKMT4-ECE2, EEF1AKMT4, ALG3,
UBFD1, EARS2, RPS6KA5, DGLUCY, DUS3L, NOL7, ZNF497, RFC5, CFAP144, FARSB, HMGB1, KPNA2, BOLA2-SMG1P6, SASS6, MAD2L1, NUCLEOLIN, SPRYD4, SHQ1, NUP35, RFX1, B3GAT3, PNPT1, UTP4, DERPC, CHTF8,
EXO1, VARS1, RFC3, FASTKD4, KIF15, KIAA1143, IMP4, VMA22, PHB1, PMS2, AIMP2, MAN1B1, CAD, CMSS1, WDR90, CCNA2, LARS2, FAM222A, TRIP13, BRD9, SKA2, PRR11, EIF2B3, SYT5, MARS2,
TOP1, GTF3A, ZBTB49, LYAR, HSPH1, NOC3L, DMTF1, YIPF3, POLR1C, RNMT, MIMS1, TRIM37, CRCP, RFX3, CCT2, DYNC2H1, ANAPC1, RRP1, WDR12, CARF, USP54, LONP1, CATSPERD, SYS1, BLM,
MZF1, MAX, PDCD11, ATP5MK, KNOP1, PUS1, NUFIP1, GPALPP1, SEC14L1, RPF2, STOML1, ACOX3, ZFPL1, CDCA5, SLC39A11, SKA3, MRPL57, SMC2, TNPO2, INKA2, DDX20, FBXW8, NOM1, GTF2H3, EIF2B1,
WDR54, C2orf81, PPRC1, GAR1, NUDT15, MAP3K7, ABCF1, TRMT61B, RPUSD4, SIRAL1, NOLC1, DUSP28, ANKMY1, PACRGL, RCL1, METTL3, TMA16, SNRPE, BUB1B, ZNHIT6, DIMT1, PPAT, PAICS, GABPB1, DIAPH1,
LTV1, ARHGAP11A-SCG5, ARHGAP11A, ZNG1E, GTPBP4, MRM1, KNL1, NPM1, SUGP2, ARMC6, TSR1, SGSM2, ZNF593, C1orf232, RUVBL1, GFM1, MAP3K14, SHCBP1, RIDA, POP1, DDX49, COPE, NARS2, DDX21, TIMM44,
NAP1L4, RTF2, SECISBP2, INO80, NEK10, SRPRB, MRTO4, EMC1, SERP1, EIF2A, ZNG1C, SDAD1, TEDC2, ANAPC7, SACK1D, UCKL1, GTF3C4, DDX31, MPHOSPH10, MCEE, DYNLL1, DUS2, DDX28, ADAT1, DYNC2I1,
PRKAR1B, IPO11, PISD, MRPL24, CDC23, TRAPPC6A, BLOC1S3, MXI1, HSPBP1, ZBBX, MRPS15, SP4, MED20, BYSL, WDR3, MED11, GDAP2, RFX2, B9D1, MEA1, KLHDC3, WDR62, THAP8, RNASEH1, DDX18,
SRFBP1, GATB, CENPA, LSG1, CDC6, ABHD16A, SETD6, PCOTH, MIPEP, CEP43, PC, ZNG1F, NOP14, GRK4, WDR36, RAD51, CEP152, TTF2, DNAJC30, BUD23, NDUFAF5, ESF1, CYC1, FBXW9, RPUSD2,
AGA, UBE2C, TBCB, POLR2I, SAXO2, EFL1, YWHAE, THOC5, CFAP263, VPS35, XRCC2, POC1A, SGTA, WDR43, AKAP11, TUBA1B, RANGAP1, SNAPC5, CNPY3, OIP5, NUSAP1, TFRC, SNRPD1, NIFK, SMC3,
KLF16, MAGOHB, SRD5A1, TOR1A, TRMT44, UFSP2, PABPC1, LZTFL1, CEP135, TK1, RIOK1, CAGE1, RPIA, PWP2, LOC102724159, FANCI, TMEM248, TOM1L2, PPID, DRC3, DDX10, FBL, POU2F1, TSPAN4, RSPH14,
POLR2L, ATP5MC1, PDIA4, IFT172, PPP1R13L, POLR1G, RXYLT1, PINX1, MRPS18B, EFHC1, MTHFD1, TMEM231, IPO7, RBM28, NTMT1, HM13, HASPIN, TOR2A, UBXN11, MRPS2, PIERCE1, RPS5, DDX39A, RAD54L, NOCT,
HSPBAP1, MSTO1, ATR, TRIAP1, NAA25, SNAPC1, RPL22, NEK2, IFT56, VPS26B, NCAPD3, DHODH, TIMM10, RPL10A, PARG, NOP2, WDR77, ATP5PB, CTU1, SWSAP1, RUNDC3B, GTF3C2, RPP40, CKMT1A, PSMB10,
MRPL27, EME1, CELSR3, TFIP11, TPRA1, TTC7A, MRPS17, MCFD2, PRMT3, ZC3H10, PSMA2, MRPL32, GLRX5, BCAS3, PIGW, MYO19, NUDCD1, FASN, PEX10, CENPF, CNOT4, TBC1D22A, SIK3, REXO4, PPA1,
SLC39A6, GEMIN6, NUP54, RSL1D1, DFFA, KDM2A, DDX56, DMWD, CCNB2, FAF1, STYXL1, LRPPRC, AKR1A1, EIF4H, NPAT, ATM, NOP9, DHRS1, C1QBP, AIRIM, C12orf43, WDR53, FBXO45, ACTR6, EEF1E1,
IQSEC3, ZNF473, VRK3, CD320, EFTUD2, DNAAF19, ZNF331, IREB2, GCDH, OSGEP, APEX1, TRIT1, UBE2O, AANAT, TSN, SSBP2, DDX19A, PXMP2, POLE, TEDC1, RPGRIP1L, FTO, ZBED11, FOXJ1, GGH,
CCDC107, MATR3, MCM2, NOL8, CENPP, UQCC4, QTGAL, GDI2, TIMM23, EPC1, WDR18, NT5DC3, PPP2R3B, CCDC13, ZBTB11, IFT38, ACAP2, ITPR1, MRM3, GLOD4, MRPL15, NME2, ZNG1B, HSPA9, ALDH18A1,
HSP90AB1, ZBTB9, PAAF1, COA4, GTSE1, NET1, ZNF785, MRPS23, TTF1, FAAP24, CEP89, UTP6, UBE2G2, RABL2A, RECQL4, LRRC14, KTI12, ZNF202, RAB37, RPL27, DHDDS, NDUFAF4, KLHL32, TNFRSF21, SLC25A32,
DCAF13, MOK, CLPB, MICAL2, ERI1, GNL2, CKMT1B, USPL1, UHRF1, VTA1, NMBR, NEIL3, SURF6, NOP58, AARSD1, COX10, TTLL11, NHP2, MAT2A, NUMA1, LRTOMT, UBIAD1, CLP1, RPAP1, ANKRD42,
SNRPF, NSUN6, RRP1B, HSF2BP, MECR, FANCD2, KIF18B, FBXL20, VPS53, NUP50, IQGAP3, SELENOH, TXNL4A, RBFA, IPO13, PPP2R1A, TIMM9, KIAA0586, BOD1, RABEPK, POLL, DPCD, MON1A, RPSA, MYDGF,
SOX12, ANGEL1, SLC60A2, POLR3H, LOC101928764, METTL13, ULK4, ZMPSTE24, NUDT2, KIF24, ZNF565, ZNF146, ZNF26, SLC19A1, MYBL2, WASHC2A, TMEM18, RSPH1, ITFG2, DYNC2LI1, RANBP2, SEC31A, SLC49A4, RPAIN, NUP88,
GPN1, CCDC121, PLK1, SPC24, ZNF408, ARHGAP1, NFX1, RPL26, NDUFAF6, CCNE2, RALGDS, NOPCHAP1, MRPL1, SKIC8, THOC3, NUF2, AASDH, P2RX6, CKS2, TMX4, CARS1, DENR, TCOF1, SLC3A2, PGAM5,
REXO2, CCDC61, SENP2, PUS7, CAMKK2, CFAP43, RRP8, ILK, FANCA, THNSL1, IFT57, CLN6, ATIC, ZNF485, RNF145, PPIH, ASPM, DNAAF8, ANKS3, EIF3B, PUM1, USO1, MRPS21, BDP1, SUMF1,
NUP214, EIF4B, SNRPC, PNRC2, SF3A3, SPEF1, POLD2, USP36, TFAM, CCNB1IP1, TRAPPC2L, GALNS, ZNF587, METTL16, CYB5R4, XRN2, TPX2, FAM3C, UTP3, XPO5, POLH, WBP1L, TTC23L, DPH5, AKAP1,
E4F1, DIABLO, PRMT5, ERICH1, EHD1, SPCS1, GLT8D1, NOL11, ATAD3B, CYTH2, SEC24A, PAIP2, STK32C, ZAR1L, BRCA2, WDR35, MTRNR2L2, RNF141, CFAP410, CCDC34, PPIL1, EPOP, EIF4A1, FAM227B, DTWD1,
PLK4, SRSF7, WIPI1, RRM2, ITPA, CDC25A, FPGS, DLGAP5, TP53BP1, UNG, LARP1, BMS1, TOMM34, PRPF19, TSACC, CCT3, TMED5, CCDC18, UFD1, CDC45, ODC1, STAU1, DDX27, ZNF688, LAP3,
DCAF4, FAM162A, MIX23, MRPS35, ZNF121, ZNG1A, UBR5, OGFOD2, NIP7, COG8, POMZP3, NCAPG, HYKK, YJU2B, TSEN2, SLC25A51, RNH1, NUDT1, MRM2, YBX1, TIGD4, ARFIP1, SLC2A4, MIS18A, ZNF92,
TIGD5, EEF1D, NCAPD2, MRPL51, CSTF1, AURKA, SUMF2, ECSIT, AUNIP, RPLP0, UBE2V2, NUP42, ERCC6, KLHDC4, MRPL4, LIN9, INO80B, POLR3E, PMS1, ORMDL1, SPATA33, ZWILCH, RPL4, PSMB2, NR1D1,
ATF7-NPFF, ATF7, ZNF850, STIL, RPS16, UCHL3, COMMD6, WRN, PURG, SMG7, EXOSC2, CHCHD6, IFRD2, WNT2B, ZNF529, SRM, PSMD9, HPD, DNAJC2, TAF4B, TBCE, C16orf46, TMEM209, LRRC27, TAF5,
IKZF5, ACADSB, ZNF460, INPP5K, QSOX2, PRKDC, MCM4, METTL15, KIF18A, PDIA5, EIF3CL, EIF3C, PYCR3, CDCA4, COQ9, CIAPIN1, LARS1, PEX26, CISD1, C19orf48P, GTF2H2C_2, EIF3E, AFG2A, NUDT6, ARMC5,
MAP2K2, UBQLN4, LAMTOR2, GTF2H2C, USP20, EIF3M, CENPM, C9orf78, NOMO2, PCNP, NOMO3, RER1, MORN1, TFPT, PRPF31, SPOUT1, POLR2K, BARHL1, SIPA1L1, CCDC28A, HSDL1, DNAAF1, CYCS, MVK, ADK,
NDUFC1, NAA15, CLUH, TTLL4, PGBD5, SLC25A38, AP3M2, MRPL17, TAF1D, BKGD, ERLIN1, ZNF783, WASHC2C, MCRS1, RMDN3, PRPF38A, ORC1, ITGB3BP, EFCAB7, MTF1, NCBP2AS2, NCBP2, NQO1, ABCA3, SMIM12,
CLK2, BBS1, MFSD1, ACOT7, CHURC1-FNTB, CHURC1, SELENOS, PNPO, CRLS1, SPICE1, TBL3, CENPW, PTPRS, LYRM4, FARS2, ZNF778, DNA2, TAF12, SQLE, SLC38A12, NAT9, GALK2, HSF1, BOP1, ZNF124
